GO term: glycine amidinotransferase activity
Species: Bos taurus
Database: Gene Ontology annotations
Description: Catalysis of the reaction: L-arginine + glycine = L-ornithine + guanidinoacetate.
Identifier: GO:0015068
Parent terms: is a amidinotransferase activity
Aspect: molecular function
Evidence codes: IBA biological aspect of ancestor; IEA electronic annotation; ISS sequence or structural similarity

Genes annotated directly (1):
- GATM (glycine amidinotransferase): enables, IEA; ISS; IBA
